Kinase: MAPK13 (mitogen-activated protein kinase 13)
Species: Homo sapiens
Database: KEA3, PhosphoNetworks.rawKSI library
Content: substrates found on protein microarrays (PhosphoNetworks)

Substrates (70):
- AADAT (aminoadipate aminotransferase)
- AFF4 (ALF transcription elongation factor 4)
- ARHGAP20 (Rho GTPase activating protein 20)
- ASAP3 (ArfGAP with SH3 domain, ankyrin repeat and PH domain 3)
- BCL3 (BCL3 transcription coactivator)
- BUB3 (BUB3 mitotic checkpoint protein)
- C22orf31 (chromosome 22 open reading frame 31)
- CCM2 (CCM2 scaffold protein)
- CDK2AP1 (cyclin dependent kinase 2 associated protein 1)
- CHEK1 (checkpoint kinase 1)
- CIAO1 (cytosolic iron-sulfur assembly component 1)
- CLK1 (CDC like kinase 1)
- CSRP3 (cysteine and glycine rich protein 3)
- CTTN (cortactin)
- EEF1D (eukaryotic translation elongation factor 1 delta)
- ERCC6L (ERCC excision repair 6 like DNA helicase)
- ETS1 (ETS proto-oncogene 1, transcription factor)
- EZH1 (enhancer of zeste 1 polycomb repressive complex 2 subunit)
- FIP1L1 (factor interacting with PAPOLA and CPSF1)
- GPBP1L1 (GC-rich promoter binding protein 1 like 1)
- H1-0 (H1.0 linker histone)
- HCLS1 (hematopoietic cell-specific Lyn substrate 1)
- HHAT (hedgehog acyltransferase)
- HIRIP3 (HIRA interacting protein 3)
- HNRNPH3 (heterogeneous nuclear ribonucleoprotein H3)
- HPCA (hippocalcin)
- HSFX1 (heat shock transcription factor family, X-linked 1)
- KHDRBS2 (KH RNA binding domain containing, signal transduction associated 2)
- KHDRBS3 (KH RNA binding domain containing, signal transduction associated 3)
- LIG1 (DNA ligase 1)
- MAGEA9 (MAGE family member A9)
- MAPK9 (mitogen-activated protein kinase 9)
- MAX (MYC associated transcriptional regulator X)
- MBNL3 (muscleblind like splicing regulator 3)
- MDM2 (MDM2 proto-oncogene)
- MIS18BP1 (MIS18 binding protein 1)
- MTA1 (metastasis associated 1)
- NANOS1 (nanos C2HC-type zinc finger 1)
- NELFB (negative elongation factor complex member B)
- NFATC4 (nuclear factor of activated T cells 4)
- NSUN5P1 (NSUN5 pseudogene 1)
- NUCLEOLIN (nucleolin multifunctional protein)
- NUP107 (nucleoporin 107)
- NUP133 (nucleoporin 133)
- ORC4 (origin recognition complex subunit 4)
- OTUD7B (OTU deubiquitinase 7B)
- PDLIM5 (PDZ and LIM domain 5)
- PDS5A (PDS5 cohesin associated factor A)
- PHC3 (polyhomeotic homolog 3)
- PITX1 (paired like homeodomain 1)
- PRKACA (protein kinase cAMP-activated catalytic subunit alpha)
- RBM17 (RNA binding motif protein 17)
- RIPK3 (receptor interacting serine/threonine kinase 3)
- SETMAR (SET and mariner transposase domain methyltransferase)
- SFMBT1 (Scm like with four mbt domains 1)
- SOX10 (SRY-box transcription factor 10)
- SRSF1 (serine and arginine rich splicing factor 1)
- SSBP4 (single stranded DNA binding protein 4)
- STAT5B (signal transducer and activator of transcription 5B)
- SUMO4 (small ubiquitin like modifier 4)
- TAF6 (TATA-box binding protein associated factor 6)
- TFPT (TCF3 fusion partner)
- TSC22D4 (TSC22 domain family member 4)
- UBXN1 (UBX domain protein 1)
- UTP18 (UTP18 small subunit processome component)
- WDR45B (WD repeat domain 45B)
- ZBED1 (zinc finger BED-type containing 1)
- ZBTB44 (zinc finger and BTB domain containing 44)
- ZNF250 (zinc finger protein 250)
- ZNF503 (zinc finger protein 503)
